Organism: Homo sapiens
Source: BloodGen3 blood transcription modules
Method: co-expression across 16 blood transcriptome conditions

Genes (30):
ASPM, AURKB, BIRC5, BUB1, CCNA2, CCNE1, CCNE2, CDC45, CDK1, CDKN3, CENPE, CEP55, CHEK1, DLGAP5, HMMR, KIF11, KIF14, KIFC1, MCM10, MCM4, MELK, NCAPG, NUSAP1, OIP5, PARPBP,
POLQ, RAD51AP1, RRM2, TK1, ZWINT

Module: M13.32 Cell cycle
Module aggregate: A27
